negative regulation of cell proliferation in bone marrow
Rattus norvegicus, Gene Ontology annotations

Any process that stops, prevents or reduces the frequency, rate or extent of cell proliferation in bone marrow.

Identifier: GO:1903769
Synonyms: down regulation of bone marrow cell proliferation; down regulation of cell proliferation in bone marrow; down-regulation of bone marrow cell proliferation; down-regulation of cell proliferation in bone marrow; downregulation of bone marrow cell proliferation; downregulation of cell proliferation in bone marrow
Parent terms: is a negative regulation of cell population proliferation; is a regulation of cell proliferation in bone marrow
Regulates: negatively regulates cell proliferation in bone marrow
Aspect: biological process
Evidence codes: IDA direct assay

Genes annotated directly (1):
- Lgals3 (galectin 3): involved in, IDA PMID:9241534
